# FasL/ CD95L signaling

Organism: Homo sapiens
Source: miEAA, miRPathDB Reactome mature

microRNAs (3):
- hsa-miR-146a-5p
- hsa-miR-21-5p
- hsa-miR-34a-5p
